# nucleolar preribosome

Organism: Homo sapiens
Source: Harmonizome dataset COMPARTMENTS Text-mining Protein Localization Evidence Scores
Set type: cellular component
Association: protein-cellular component associations from automated text-mining of biomedical literature
Measurement: association by text-mining

Any complex of pre-rRNAs, ribosomal proteins, and associated proteins formed in the nucleolus during ribosome biogenesis. (Gene Ontology, GO_0030685)

Genes (11):
- NIP7 (nucleolar pre-rRNA processing protein NIP7)
- PES1 (pescadillo ribosomal biogenesis factor 1)
- SBDS (SBDS ribosome maturation factor)
- CSNK2B (casein kinase 2 beta)
- HNRNPA1 (heterogeneous nuclear ribonucleoprotein A1)
- RARS1 (arginyl-tRNA synthetase 1)
- DNASE1 (deoxyribonuclease 1)
- MKI67 (marker of proliferation Ki-67)
- NUCLEOLIN (nucleolin multifunctional protein)
- TOP1 (DNA topoisomerase I)
- CSN1S1 (casein alpha s1)
